intestine
Danio rerio, ZFIN single-gene phenotypes, by affected structure or process

Folded tube that has parts intestinal bulb, mid intestine and posterior intestine.  The intestine is where digestion and nutrient absorption occurs.

Identifier: ZFA:0001338
Parent terms: is a anatomical entity; is a cavitated compound organ; part of gut; part of pleuroperitoneal region
Child terms with annotated genes: posterior intestine (39); intestinal bulb (44); mid intestine (23); intestinal mucosa (72); intestine lumen (14); intestinal epithelial cell (19)
Aspect: zebrafish anatomy

Genes whose perturbation gives this phenotype (171):
- ace: (mucus layer increased distribution) ace<ouc1004/ouc1004> (AB) ZDB-PUB-240620-11; (goblet cell increased area) ace<ouc1004/ouc1004> (AB) ZDB-PUB-240620-11
- acta2: (smooth muscle non-contractile) TU + MO1-acta2 ZDB-PUB-100702-14
- ahctf1: (nuclear pore mislocalised) ahctf1<ti262c/ti262c> ZDB-PUB-081105-5; (nuclear pore disorganized) ahctf1<ti262c/ti262c> ZDB-PUB-081105-5; (morphology) ahctf1<ti262c/ti262c> ZDB-PUB-081105-5; 4 more
- aldh1a2: (morphology) aldh1a2<i26/i26> ZDB-PUB-050623-9; (lacks all parts of type columnar/cuboidal epithelial cell) aldh1a2<i26/i26> ZDB-PUB-050623-9; (lacks all parts of type intestinal villus) aldh1a2<i26/i26> ZDB-PUB-050623-9
- angptl3: (lipid droplet decreased amount) WT + MO1-angptl3 ZDB-PUB-140513-244
- apc: (immature) apc<hu745/hu745> ZDB-PUB-101004-15; (hyperplastic polyp increased distribution) apc<hu745/+>; ia28Tg ZDB-PUB-200530-6; (adenomatous polyp increased amount) apc<hu745/+>; ia28Tg ZDB-PUB-200530-6; 9 more
- apoc2: (lipid increased amount) apoc2<sd38/sd38> (AB) ZDB-PUB-180405-10
- aqp8a.2: (morphology) aqp8a.2<zf3698/zf3698> (AB) ZDB-PUB-220727-7; (spatial pattern) aqp8a.2<zf3700/zf3700> (AB) ZDB-PUB-220727-7; (spatial pattern) aqp8a.2<zf3698/zf3698> (AB) ZDB-PUB-220727-7; 9 more
- asxl1: (hypoplastic) asxl1<zdf34/zdf34> ZDB-PUB-190509-2; (morphology) asxl1<zdf34/zdf34> ZDB-PUB-190509-2; (nucleus irregular spatial pattern) asxl1<zdf34/zdf34> ZDB-PUB-190509-2
- atp7a: (increased amount) atp7a<hza4/hza4> ZDB-PUB-191212-28; (decreased amount) atp7a<hza4/hza4> ZDB-PUB-191212-28
- axin1: (increased thickness) axin1<tm213/tm213> ZDB-PUB-101011-48; (morphology) axin1<tm213/tm213> ZDB-PUB-101011-48
- bhmt: (decreased size) WT + MO1-bhmt ZDB-PUB-111013-4; (decreased size) WT + MO2-bhmt ZDB-PUB-111013-4; (decreased size) WT + MO3-bhmt ZDB-PUB-111013-4
- bmp2b: (neuron differentiation decreased process quality) WT + MO5-bmp2b ZDB-PUB-191219-8
- bmpr1aa: (orientation whole organism left-right axis) bmpr1aa<hu4087/hu4087> ZDB-PUB-111025-3
- bms1: (morphology) bms1<sq163/sq163> ZDB-PUB-121010-24
- cald1a: (peristalsis increased occurrence) WT + MO1-cald1a ZDB-PUB-120215-1
- cc2d1a: (mislocalised laterally) WT + TALEN1-cc2d1a ZDB-PUB-201120-142
- ccbe1: (lymphangiogenesis decreased process quality) nz101Tg; s843Tg + MO1-ccbe1 ZDB-PUB-140607-9
- cdc6 (cell division cycle 6 homolog (S. cerevisiae)): (morphology) cdc6<tsu21cd/tsu21cd> ZDB-PUB-171007-1
- cdipt: (decreased size) WT + MO5-cdipt ZDB-PUB-131119-18; (decreased volume) WT + MO5-cdipt ZDB-PUB-131119-18; (mucus layer decreased thickness) cdipt<hi559Tg/hi559Tg> ZDB-PUB-131119-18; 11 more
- cdt1: (decreased size) cdt1<zju601/zju601> (AB) ZDB-PUB-231114-23
- cdx1b: (goblet cell decreased amount) WT + MO1-cdx1b ZDB-PUB-090309-11; (decreased size) WT + MO1-cdx1b ZDB-PUB-080226-5
- cdx4: (morphology) cdx4<tv205c/tv205c> ZDB-PUB-070912-3
- chd7: (decreased length) TU + MO5-chd7 ZDB-PUB-180418-60
- chd8: (smooth muscle structure) chd8<sa19827/sa19827> (AB) ZDB-PUB-221115-77; (epithelial cell shape) chd8<sa19827/sa19827> (AB) ZDB-PUB-221115-77; (goblet cell decreased amount) chd8<sa19827/+> (AB) ZDB-PUB-221115-77; 4 more
- chm: (malformed) chm<rk10/rk10> ZDB-PUB-170106-2; (decreased length) chm<rk10/rk10> ZDB-PUB-170106-2; (cell apoptotic) chm<rk10/rk10>; s843Tg ZDB-PUB-170106-2
- ciao3: (spatial pattern) narfl<ihb379/ihb379> ZDB-PUB-191106-7; (decreased amount) narfl<ihb379/ihb379> ZDB-PUB-191106-7; (increased distribution) narfl<ihb166/ihb166> ZDB-PUB-191106-7; 3 more
- clmpa: (decreased length) WT + MO2-clmpa ZDB-PUB-120105-13; (lacks all parts of type goblet cell) WT + MO3-clmpa ZDB-PUB-120105-13; (peristalsis decreased process quality) AB + MO3-clmpa ZDB-PUB-250109-172; 1 more
- cnr1: (lipase activity decreased occurrence) cnr1<zf679/zf679> (TU) ZDB-PUB-160218-3
- cnr2: (lipase activity decreased occurrence) cnr2<zf680/zf680> (TU) ZDB-PUB-160218-3
- cobll1a (cordon-bleu WH2 repeat protein like 1a): (decreased distribution) cobll1a<hn17/hn17> (TU) ZDB-PUB-240503-14
- cox17: (decreased amount) cox17<hza3/hza3> ZDB-PUB-191212-28
- cxcl12b: (duplicated) WT + MO1-cxcl12b ZDB-PUB-080826-45
- cxcr4a: (duplicated) WT + MO1-cxcr4a ZDB-PUB-080826-45
- cyp2r1: (folic acid decreased amount) cyp2r1<ihb153/ihb153> ZDB-PUB-240208-1; (decreased amount) cyp2r1<ihb153/ihb153> ZDB-PUB-240208-1
- dact2: (increased amount) dact2<yu31/yu31> (AB) ZDB-PUB-200128-11; (absent) dact2<yu31/yu31> (AB) ZDB-PUB-200128-11; (decreased amount) dact2<yu31/yu31> (AB) ZDB-PUB-200128-11
- dhrs9: (molecular quality) WT + MO2-dhrs9 ZDB-PUB-050623-9; (lacks all parts of type columnar/cuboidal epithelial cell) WT + MO2-dhrs9 ZDB-PUB-050623-9; (morphology) WT + MO2-dhrs9 ZDB-PUB-050623-9; 1 more
- dhx15: (apoptotic process increased occurrence) dhx15<zf3775/zf3775> (AB) ZDB-PUB-230213-23; (cell population proliferation decreased occurrence) dhx15<zf3775/zf3775> (AB) ZDB-PUB-230213-23; (morphology) dhx15<zf3775/zf3775> (AB) ZDB-PUB-230213-23
- dkc1: (decreased amount) dkc1<elu1/elu1> (TU) ZDB-PUB-200620-13
- dldh: (mitochondrion elongated) dldh<cri3/cri3> (AB) ZDB-PUB-240821-5; (mitochondrion swollen) dldh<cri3/cri3> (AB) ZDB-PUB-240821-5; (mitochondrion decreased amount) dldh<cri3/cri3> (AB) ZDB-PUB-240821-5; 2 more
- dnd1: (neoplastic) WT + MO1-dnd1 ZDB-PUB-110422-1
- dot1l: (well differentiated) WT + MO2-dot1l + MO4-tp53 ZDB-PUB-101201-12; (well differentiated) WT + MO1-dot1l + MO4-tp53 ZDB-PUB-101201-12
- dtymk: (edematous) dtymk<zf3834/zf3834> (AB) ZDB-PUB-211221-7
- eif2b3: (increased amount) eif2b3<ck156a/ck156a> ZDB-PUB-210202-2
- elp1 (elongator acetyltransferase complex subunit 1): (enteric neuron decreased amount) WT + MO1-elp1 ZDB-PUB-150227-6; (enteric neuron decreased amount) WT + MO2-elp1 ZDB-PUB-150227-6
- epg5: (somatic stem cell decreased amount) epg5<ia31/ia31> ZDB-PUB-190227-20; (mitochondrion swollen) epg5<ia31/ia31> ZDB-PUB-190227-20; (apoptotic process increased occurrence) epg5<ia31/ia31> ZDB-PUB-190227-20; 1 more
- ercc2: (endocrine cell mislocalised) ercc2<whu312/whu312>; ia3Tg ZDB-PUB-220907-37; (morphology) ercc2<whu312/whu312> ZDB-PUB-220907-37; (decreased size) ercc2<whu312/whu312> ZDB-PUB-220907-37; 8 more
- etfa: (lipid droplet increased amount) etfa<vu463/vu463> ZDB-PUB-130710-30
- etsrp: (decreased size) zf346Tg + MO1-etsrp + MO2-etsrp ZDB-PUB-130211-6
- ezh2: (cell apoptotic) ezh2<ul2/ul2> ZDB-PUB-170910-3
- fabp2: (increased amount) fabp2<zf3195/zf3195> (AB) ZDB-PUB-200118-20; (decreased amount) fabp2<zf3195/zf3195> (AB) ZDB-PUB-200118-20; (fatty acid composition) fabp2<zf3195/zf3195> (AB) ZDB-PUB-200118-20; 4 more
- fgf10a: (decreased width) fgf10a<tbvbo/tbvbo> ZDB-PUB-070212-11
- fgfr2: (has fewer parts of type enteroendocrine cell) WT + MO5-fgfr2 ZDB-PUB-130403-16; (has fewer parts of type goblet cell) WT + MO5-fgfr2 ZDB-PUB-130403-16; (cell population proliferation increased process quality) WT + MO5-fgfr2 ZDB-PUB-130403-16
- fgfrl1a: (hypoplastic) WT + MO1-fgfrl1a ZDB-PUB-061020-7
- fhl1b: (decreased distribution) WT + MO1-fhl1b + MO2-fhl1b ZDB-PUB-160205-2
- fig4a: (vacuolated) fig4a<cq35/cq35> (AB) ZDB-PUB-210429-6
- flt4 (fms related receptor tyrosine kinase 4): (lymphangiogenesis decreased process quality) nz101Tg; s843Tg + MO3-flt4 ZDB-PUB-140607-9
- fn1a: (decreased size) fn1a<kt259/kt259> ZDB-PUB-130211-6
- foxf1 (forkhead box F1): (decreased size) foxf1<el658/el658> ZDB-PUB-180520-1
- foxo1a: (smooth muscle cell decreased amount) s854Tg; uto5Tg + MO4-foxo1a + MO5-foxo1a ZDB-PUB-170105-5; (smooth muscle cell decreased amount) pd24Tg + MO2-foxo1a ZDB-PUB-170105-5; (smooth muscle cell decreased amount) pd24Tg + MO3-foxo1a ZDB-PUB-170105-5
- foxp3a (forkhead box P3a): (T cell increased amount) foxp3a<vcc6/vcc6>; vcc4Tg/+ ZDB-PUB-170404-18; (swollen) foxp3a<vcc6/vcc6> ZDB-PUB-170404-18; (has extra parts of type T cell) foxp3a<vcc6/vcc6>; vcc4Tg/+ ZDB-PUB-170404-18
- gata5: (decreased size) gata5<tm236a/tm236a> ZDB-PUB-030312-8
- ghrl: (decreased amount) TU + CRISPR1-ghrl ZDB-PUB-191102-36
- gin10: (neoplastic) gin10<kc10/+> ZDB-PUB-060816-4
- grik2 (glutamate ionotropic receptor kainate type subunit 2): (absent) grik2<sou9/sou9> (AB) ZDB-PUB-220827-16
- hand2: (neuron decreased amount) WT + MO2-hand2 ZDB-PUB-080429-9; (smooth muscle cell morphology) WT + MO2-hand2 ZDB-PUB-080429-9
- hba: (quality) hba<m194> (AB) ZDB-PUB-060503-2
- hexb: (oligosaccharide increased amount) hexb<re04/re04> ZDB-PUB-190530-9; (hexosaminidase activity decreased process quality) hexb<re04/re04> ZDB-PUB-190530-9
- hhex: (left side mislocalised) hhex<zju16/zju16> ZDB-PUB-181115-13
- hif1ab: (goblet cell decreased amount) WT + MO3-hif1ab ZDB-PUB-160526-2
- hnf4a: (decreased amount) hnf4a<rdu14/rdu14>; nc23Tg ZDB-PUB-170408-8; (decreased amount) hnf4a<rdu15/rdu15>; nc23Tg ZDB-PUB-170408-8
- il10 (interleukin 10): (Notch signaling pathway decreased process quality) il10<uu1751/uu1751> ZDB-PUB-220717-5; (decreased amount) il10<uu1751/uu1751> ZDB-PUB-220717-5; (decreased amount) il10<uu1751/uu1751>; um14Tg ZDB-PUB-220717-5
- ildr2b: (morphology) s854Tg/s854Tg + MO1-ildr2 ZDB-PUB-080801-21; (decreased size) s854Tg/s854Tg + MO1-ildr2 ZDB-PUB-080801-21
- jak3: (leukocyte infiltrative) jak3<mdu9/mdu9> ZDB-PUB-221028-19; (neoplastic, invasive) jak3<mdu9/mdu9> ZDB-PUB-221028-19
- jnr: (quality) jnr<m304> (AB) ZDB-PUB-060503-2
- klf4: (distended) AB + MO1-klf4 + MO2-klf4 ZDB-PUB-110629-13; (hypoplastic) AB + MO1-klf4 + MO2-klf4 ZDB-PUB-110629-13; (distended) AB + MO1-klf4 ZDB-PUB-110629-13; 1 more
- klf6a (KLF transcription factor 6a): (decreased size) WT + MO3-klf6a ZDB-PUB-100504-13
- lsr: (decreased size) s854Tg/s854Tg + MO1-lsr ZDB-PUB-080801-21; (morphology) s854Tg/s854Tg + MO1-lsr ZDB-PUB-080801-21
- ltbp3: (smooth muscle decreased amount) uto5Tg + MO2-ltbp3 ZDB-PUB-170105-5; (smooth muscle cell decreased amount) s854Tg; uto5Tg + MO2-ltbp3 ZDB-PUB-170105-5
- ltv1: (structure) ltv1<swu54/swu54> (TU) ZDB-PUB-211026-10; (goblet cell decreased amount) ltv1<swu54/swu54> (TU) ZDB-PUB-211026-10
- malat1: (absent) malat1<zf3250Tg/zf3250Tg> ZDB-PUB-190507-8
- mapk7: (decreased thickness) mapk7<syu501/syu501> (AB) ZDB-PUB-230601-34; (decreased thickness) mapk7<syu502/syu502> (AB) ZDB-PUB-230601-34; (increased permeability) mapk7<syu501/syu501> (AB) ZDB-PUB-230601-34; 1 more
- mbnl1: (alternative mRNA splicing, via spliceosome disrupted) mbnl1<b1359/b1359> ZDB-PUB-210616-20; (alternative mRNA splicing, via spliceosome disrupted) mbnl1<b1358/b1358> ZDB-PUB-210616-20
- med24 (mediator complex subunit 24): (electrically responsive cell increased distribution) med24<w24/w24> ZDB-PUB-151222-17
- mia2: (increased amount) mia2<mw91/mw91>; mw85Tg ZDB-PUB-210114-16
- mir145 (microRNA 145): (smooth muscle increased amount) uto5Tg + MO4-mir145 ZDB-PUB-170105-5; (smooth muscle cell decreased amount) WT + MO4-mir145 ZDB-PUB-170105-5; (smooth muscle cell shape) WT + MO4-mir145 ZDB-PUB-170105-5; 4 more
- mir30a: (blood vessel decreased branchiness) y1Tg + MO1-mir30a ZDB-PUB-130710-115
- mitfa: (decreased amount) mitfa<zf3753Tg/zf3753Tg> ZDB-PUB-220909-9; (increased amount) mitfa<zf3753Tg/zf3753Tg> ZDB-PUB-220909-9
- mllt10: (well differentiated) WT + MO2-mllt10 + MO4-tp53 ZDB-PUB-101201-12; (well differentiated) WT + MO1-mllt10 + MO4-tp53 ZDB-PUB-101201-12
- mpc1: (shape) TU + MO1-mpc1 ZDB-PUB-170412-6; (surface feature shape) TU + MO1-mpc1 ZDB-PUB-170412-6
- mphosph10: (decreased amount) mphosph10<zju10/zju10> ZDB-PUB-190219-8
- mrb: (quality) mrb<m305> (AB) ZDB-PUB-060503-2
- mst1: (goblet cell increased amount) mst1<t34230/t34230> ZDB-PUB-141030-3
- mtch2 (mitochondrial carrier homolog 2): (decreased distribution) AB + MO2-mtch2 ZDB-PUB-160729-2; (decreased distribution) AB + MO1-mtch2 ZDB-PUB-160729-2
- mtor: (decreased size) WT + MO1-mtor ZDB-PUB-070210-1
- mttp: (shape) pd1034Tg + MO1-mttp ZDB-PUB-210709-9
- myd88: (neutrophil decreased amount) myd88<b1354/b1354> (AB/TU) ZDB-PUB-171005-11
- myh11a: (smooth muscle non-contractile) TU + MO1-myh11a ZDB-PUB-100702-14; (morphology) myh11a<m498/m498>; p306Tg ZDB-PUB-120927-26; (morphology) myh11a<m498/m498> ZDB-PUB-120927-26; 4 more
- myo5b: (morphology) myo5b<t30834/t30834> ZDB-PUB-160809-11; (smooth) myo5b<t30834/t30834> ZDB-PUB-160809-11; (morphology) myo5b<tt221/tt221>; zf106Tg ZDB-PUB-160809-11; 2 more
- myoc: (epithelial cell absent) myoc<ucl2/ucl2> (AB) ZDB-PUB-210213-9
- ncln: (distal region lacks all parts of type enteric neuron) em2Tg + MO2-ncln ZDB-PUB-170310-9; (distal region lacks all parts of type enteric neuron) em2Tg + MO1-ncln + MO4-tp53 ZDB-PUB-170310-9; (distal region lacks all parts of type enteric neuron) em2Tg + CRISPR1-ncln ZDB-PUB-170310-9; 1 more
- nol9: (morphology) nol9<sa1022/sa1022> ZDB-PUB-151202-3; (increased amount) nol9<sa1022/sa1022> ZDB-PUB-151202-3
- nom1 (nucleolar protein with MIF4G domain 1): (decreased thickness) nom1<zf591/zf591> ZDB-PUB-140627-4
- nor: (decreased thickness) nor<m264/m264> (AB) ZDB-PUB-970210-28
- npas4l: (increased amount) npas4l<la1164/la1164> ZDB-PUB-171007-6
- npc1: (cholesterol increased amount) npc1<zf3970/zf3970> (AB) ZDB-PUB-230404-50; (sphingomyelin increased amount) npc1<zf3970/zf3970> (AB) ZDB-PUB-230404-50; (sphingomyelin increased amount) npc1<zf3971/zf3971> (AB) ZDB-PUB-230404-50; 3 more
- nr1d1: (decreased amount) nr1d1<sus010/sus010> ZDB-PUB-160514-12
- nr3c1: (decreased width) WT + MO2-nr3c1 ZDB-PUB-110317-12; (decreased amount) nr3c1<ia30/ia30>; ia28Tg ZDB-PUB-220311-22
- nr5a2: (decreased size) nr5a2<ihb195/ihb195> ZDB-PUB-170624-12; (decreased amount) nr5a2<ihb193/ihb193> ZDB-PUB-170624-12; (decreased size) WT + MO1-nr5a2 ZDB-PUB-170624-12; 2 more
- nrg1: (neuron projection shortened) AB + MO8-nrg1 ZDB-PUB-170214-13; (neuron projection disorganized) AB + MO8-nrg1 ZDB-PUB-170214-13; (neuron projection increased thickness) AB + MO8-nrg1 ZDB-PUB-170214-13
- nup107: (decreased size) nup107<tsu068Gt/tsu068Gt> (AB) ZDB-PUB-120927-15; (smooth) nup107<tsu068Gt/tsu068Gt> (AB) ZDB-PUB-120927-15; (nuclear pore aggregated) nup107<tsu068Gt/tsu068Gt> (AB) ZDB-PUB-120927-15; 1 more
- nup98: (distal region lacks all parts of type enteric neuron) em2Tg + MO3-nup98 ZDB-PUB-170310-9; (distal region lacks all parts of type enteric neuron) em2Tg + MO4-nup98 ZDB-PUB-170310-9; (distal region lacks all parts of type enteric neuron) em2Tg + MO3-nup98 + MO4-tp53 ZDB-PUB-170310-9; 1 more
- pie: (surface feature shape) pie<m497/m497> (AB) ZDB-PUB-970210-28; (decreased thickness) pie<m497/m497> (AB) ZDB-PUB-970210-28
- pik3c3: (increased amount) pik3c3<zf2161/zf2161> ZDB-PUB-180708-1; (neutrophil increased amount) pik3c3<zf2161/zf2161>; rj30Tg ZDB-PUB-180708-1; (decreased amount) pik3c3<zf2161/zf2161> ZDB-PUB-180708-1; 3 more
- pikfyve: (vacuolated) pikfyve<cq92/cq92> (AB) ZDB-PUB-210429-6
- polr3b: (decreased size) WT + MO1-polr3b ZDB-PUB-071210-2; (decreased size) polr3b<m74/m74> ZDB-PUB-071210-2; (surface feature shape) polr3b<m74/m74> (AB) ZDB-PUB-970210-28; 3 more
- polr3k: (decreased size) WT + MO1-polr3k ZDB-PUB-071210-2
- prickle1a: (mislocalised) WT + MO4-prickle1a ZDB-PUB-110119-7
- pwp2h: (epithelial cell cuboid) pwp2h<s450/s450>; s854Tg ZDB-PUB-130308-3
- pycr1a: (increased permeability) pycr1a<cy51/cy51> (AB) ZDB-PUB-190517-1
- rab11fip5a (RAB11 family interacting protein 5a (class I)): (terminal web structure) rab11fip5a<co38/co38> ZDB-PUB-201002-158; (accumulation intestine intracellular vesicle) rab11fip5a<co38/co38> ZDB-PUB-201002-158
- rab11fip5b (RAB11 family interacting protein 5b (class I)): (terminal web structure) rab11fip5b<co40/co40> ZDB-PUB-201002-158
- rcl1: (absent) rcl1<hi2452Tg/hi2452Tg> (AB) ZDB-PUB-210522-5; (absent) rcl1<zju1/zju1> (AB) ZDB-PUB-210522-5
- ret: (peristalsis decreased process quality) ret<hu2846/+> ZDB-PUB-161203-14; (enteric neuron decreased amount) WT + MO5-ret ZDB-PUB-220924-13; (peristalsis decreased process quality) ret<hu2846/hu2846> ZDB-PUB-161203-14
- rmrp: (increased amount) rmrp<zf3563/zf3563> ZDB-PUB-190627-12; (decreased size) rmrp<zf3563/zf3563> ZDB-PUB-190627-12; (hypoplastic) rmrp<zf3563/zf3563> ZDB-PUB-190627-12; 1 more
- rnf2: (decreased distribution) rnf2<ibl31/ibl31> (TL) ZDB-PUB-190315-4
- saa (serum amyloid A): (neutrophil decreased amount) saa<rdu60/rdu60>; nz50Tg ZDB-PUB-190308-22
- sbds: (decreased accumulation intestine lipid droplet) sbds<nu132/nu132> ZDB-PUB-200810-8
- sec13: (poly(A)+ mRNA export from nucleus decreased process quality) sec13<sq198/sq198> ZDB-PUB-140513-356; (nuclear pore malformed) sec13<sq198/sq198> ZDB-PUB-140513-356; (decreased thickness) sec13<sq198/sq198> (AB) ZDB-PUB-120529-7; 1 more
- sec31a: (decreased size) AB + MO1-sec31a ZDB-PUB-120529-7
- sec31b: (decreased size) WT + MO1-sec31b ZDB-PUB-140513-356
- selenoh: (decreased amount) AB + MO1-selenoh ZDB-PUB-160903-3; (decreased amount) selenoh<hi2737Tg/hi2737Tg> ZDB-PUB-160903-3
- sfrp5: (decreased size) WT + MO1-sfrp5 ZDB-PUB-130605-16
- sirt1: (increased amount) sirt1<yu28/yu28> (AB) ZDB-PUB-190808-4; (atrophied) sirt1<yu28/yu28> (AB) ZDB-PUB-190808-4; (apoptotic process increased occurrence) sirt1<yu28/yu28> (AB) ZDB-PUB-190808-4; 2 more
- slc20a1a: (distal region dilated) AB/TL + MO1-slc20a1a ZDB-PUB-200828-26
- slc25a1a: (decreased size) WT + MO1-slc25a1a ZDB-PUB-121105-10
- slc25a37: (chordoma present) slc25a37<b333/+> (AB) ZDB-PUB-140611-5
- slx4: (hypoplastic) slx4<p317/p317> ZDB-PUB-150508-10
- smc2 (structural maintenance of chromosomes 2): (decreased distribution) smc2<zf3797/zf3797> (AB) ZDB-PUB-210929-8
- smo: (epithelial tube morphogenesis disrupted) smo<s294/s294> ZDB-PUB-140415-28; (anatomical space trabecular) smo<s294/s294> ZDB-PUB-140415-28; (anatomical space trabecular) smo<s294/s294>; pd1034Tg ZDB-PUB-140415-28; 2 more
- snord118a: (immature) snord118a<ue501/ue501>; s843Tg ZDB-PUB-200504-2
- sos2: (edematous) WT + MO1-sos2 ZDB-PUB-161207-4
- sox10: (increased amount) sox10<t3/t3>; i114Tg ZDB-PUB-170217-2; (peristalsis increased occurrence) sox10<m241/m241> ZDB-PUB-120215-1
- sox32: (absent) sox32<ta56/ta56> ZDB-PUB-991102-11
- sst2: (surface feature shape) sst<m311/m311> (AB) ZDB-PUB-970210-28; (decreased thickness) sst<m311/m311> (AB) ZDB-PUB-970210-28
- stf: (morphology) stf<tz259/tz259> ZDB-PUB-970210-25
- stk11: (increased amount) stk11<hu1968/hu1968> ZDB-PUB-170806-4; (increased diameter) WT + MO2-stk11 ZDB-PUB-101011-52; (decreased amount) stk11<hu1968/hu1968> ZDB-PUB-170806-4; 1 more
- supv3l1: (low brightness) supv3l1<vu497Gt/vu497Gt> ZDB-PUB-120822-37; (hypoplastic) supv3l1<vu497Gt/vu497Gt> ZDB-PUB-120822-37
- svep1: (edematous) svep1<ncv106/ncv106> ZDB-PUB-170210-7; (edematous) svep1<hu4767/hu4767> ZDB-PUB-170210-6
- tbata: (distal region lacks all parts of type enteric neuron) em2Tg + MO1-tbata + MO4-tp53 ZDB-PUB-170310-9; (distal region lacks all parts of type enteric neuron) em2Tg + MO1-tbata ZDB-PUB-170310-9; (distal region lacks all parts of type enteric neuron) em2Tg + MO2-tbata ZDB-PUB-170310-9; 1 more
- tbl3: (hypoplastic) WT + MO1-tbl3 ZDB-PUB-120605-3; (hypoplastic) WT + MO2-tbl3 ZDB-PUB-120605-3
- tcf7l2: (well differentiated) WT + MO3-tcf7l2 + MO4-tp53 ZDB-PUB-101201-12
- tm6sf2b: (fatty) WT + MO1-tm6sf2b ZDB-PUB-161228-1
- tp53: (well differentiated) WT + MO4-tp53 ZDB-PUB-101201-12; (chordoma present) tp53<zdf1> (AB) ZDB-PUB-140611-5
- tsc2: (protein serine/threonine kinase activity increased occurrence) tsc2<vu242/vu242> (AB) ZDB-PUB-101027-19
- uhrf1: (has extra parts of type neutrophil) uhrf1<pd1092/pd1092> ZDB-PUB-150303-1; (has extra parts of type neutrophil) uhrf1<pd1092/pd1092>; nz50Tg ZDB-PUB-150303-1; (neutrophil increased amount) uhrf1<pd1092/pd1092>; nz50Tg ZDB-PUB-150303-1; 1 more
- unm_hu202: (morphology) unm_hu202<hu202> ZDB-PUB-100730-1
- unm_hu304: (morphology) unm_hu304<hu304> ZDB-PUB-100730-1
- unm_m140: (detached from pharynx) unm_m140<m140/m140> (AB) ZDB-PUB-970210-28
- unm_m750: (surface feature shape) unm_m750<m750/m750> (AB) ZDB-PUB-970210-28; (decreased thickness) unm_m750<m750/m750> (AB) ZDB-PUB-970210-28
- urb1: (decreased amount) urb1<cq31/cq31> ZDB-PUB-171219-3; (decreased amount) WT + MO2-urb1 ZDB-PUB-171219-3
- utp25: (hypoplastic) WT + MO1-utp25 + MO6-tp53 ZDB-PUB-090217-23
- utp3: (decreased amount) utp3<zju8/zju8> ZDB-PUB-190219-8
- vegfc: (lymphangiogenesis decreased process quality) nz101Tg; s843Tg + MO3-vegfc ZDB-PUB-140607-9
- vmp1: (opaque) vmp1<jt3/jt3> (RW) ZDB-PUB-190919-1; (lipoprotein increased amount) vmp1<jt3/jt3> (RW) ZDB-PUB-190919-1
- vps39: (vesicle increased amount) vps39<t20290/t20290> ZDB-PUB-071219-18; (vesicle decreased size) vps39<t20290/t20290> ZDB-PUB-071219-18; (discolored) vps39<t20290/t20290> ZDB-PUB-071219-18
- vps51: (fatty) vps51<p9emcf/+> ZDB-PUB-100910-33
- wrn: (increased amount) wrn<cq217/cq217> (AB) ZDB-PUB-250131-4; (cellular senescence increased occurrence) wrn<cq217/cq217> (AB) ZDB-PUB-250131-4; (cellular senescence increased occurrence) wrn<cq216/cq216> (AB) ZDB-PUB-250131-4
- yap1 (Yes1 associated transcriptional regulator): (decreased size) yap1<mw48/mw48> ZDB-PUB-181024-2
- zc3h6: (increased amount) zc3h6<cq5/cq5> ZDB-PUB-180607-2
- zeb1a: (smooth muscle decreased amount) uto5Tg + MO3-zeb1a ZDB-PUB-170105-5; (smooth muscle cell decreased amount) s854Tg; uto5Tg + MO2-zeb1a ZDB-PUB-170105-5; (smooth muscle decreased amount) uto5Tg + MO2-zeb1a ZDB-PUB-170105-5; 1 more

Further genes annotated to more specific terms (62):
ache, amn, ascl1a, atp6ap1b, atp6ap2, celsr1a, chs1, cldn15a, cse1l, cubn, cyp7a1, dab2, ddx46, desmb, dld, dnmt1, dscamb, eed, erbb3b, esf1, etv1, fbxw4, flot1a, gfra1a, gh1,
gle1, hnf1ba, id2a, ifnlr1, ihha, meis3, mib1, myo1b, neurod1, nod2, nr1h4, oprd1b, oprl1, pafah1b1b, pllp, pomca, ptbp1a, rnpc3, rps6ka3a, rufy3, sdhb, slc10a2, slc39a11, smtnl2, spint2,
stat3, tert, tnfrsf1a, tpte, tspan4a, tspan6, ttc7a, unc45a, vgf, vipb, vps33b, wnt3
